Organism: Xenopus tropicalis
Source: Alliance of Genome Resources disease annotations
Evidence codes: IEA electronic annotation

Associated genes (1):
- ppp2r2b (protein phosphatase 2 regulatory subunit B, beta): implicated via orthology, IEA based on PPP2R2B (Hsa)

Disease: spinocerebellar ataxia 12
An autosomal dominant cerebellar ataxia that is characterized by minor ataxia and intention tremor, has material basis in CAG expansion of the PPP2R2B gene.
Identifier: DOID:0050962
Synonyms: PPP2R2B-related condition; PPP2R2B-related disorder; SCA12; spinocerebellar ataxia type 12
Parent terms: is a autosomal dominant cerebellar ataxia
